Organism: Homo sapiens
Source: Probes & Drugs

Targets (11):
- CHRNA4 (cholinergic receptor nicotinic alpha 4 subunit): cellular pActivity 8.32
- SLC6A3 (solute carrier family 6 member 3): cellular pActivity 6.19
- CHRNB4 (cholinergic receptor nicotinic beta 4 subunit): cellular pActivity 9.19
- CHRNG (cholinergic receptor nicotinic gamma subunit): cellular pActivity 8.24
- CHRNB1 (cholinergic receptor nicotinic beta 1 subunit): cellular pActivity 8.24
- CHRNB2 (cholinergic receptor nicotinic beta 2 subunit): cellular pActivity 8.04
- SLC6A4 (solute carrier family 6 member 4): cellular pActivity 6.04
- CHRNA1 (cholinergic receptor nicotinic alpha 1 subunit): cellular pActivity 8.24
- CHRNA3 (cholinergic receptor nicotinic alpha 3 subunit): cellular pActivity 9.19
- SLC6A2 (solute carrier family 6 member 2): cellular pActivity 5.69
- CHRND (cholinergic receptor nicotinic delta subunit): cellular pActivity 8.24

Compound: PD089694
